# gon_male_dtc anterior

Organism: Caenorhabditis elegans
Source: Alliance of Genome Resources curated wild-type expression

Distal tip cell, inhibits meiosis in nearby germ cells, anterior

Genes expressed here (5):
- lag-2 (Protein lag-2): (Nematoda Life Stage, in situ reporter) PMID:11807036
- exc-9 (Cysteine-rich protein 1): (Nematoda Life Stage, in situ reporter) PMID:18384766
- him-4 (EGF-like domain-containing protein;Ig-like domain-containing protein): (Nematoda Life Stage, in situ reporter) PMID:11222143
- ten-1 (EGF-like domain-containing protein;Teneurin-1;Tox-GHH domain-containing protein): (Nematoda Life Stage, in situ reporter) PMID:15936327; (Nematoda Life Stage, in situ reporter) PMID:20497576
- hlh-2 (Helix-loop-helix protein hlh-2): (Nematoda Life Stage, in situ reporter) PMID:19376107

Identifier: WBbt:0005064
Parent terms: is a male distal tip cell
